GO term: mesonephros development
Species: Mus musculus
Database: Gene Ontology annotations
Description: The process whose specific outcome is the progression of the mesonephros over time, from its formation to the mature structure. In mammals, the mesonephros is the second of the three embryonic kidneys to be established and exists only transiently. In lower vertebrates such as fish and amphibia, the mesonephros will form the mature kidney.
Identifier: GO:0001823
Synonyms: Wolffian body development
Parent terms: is a kidney development
Child terms with annotated genes: mesonephric epithelium development (105)
Aspect: biological process
Evidence codes: IEA electronic annotation; IEP expression pattern; IMP mutant phenotype; ISS sequence or structural similarity

Genes annotated directly (13):
- Bmp4 (bone morphogenetic protein 4): involved in, ISS; IEA
- Bmp7 (bone morphogenetic protein 7): involved in, IEA
- Fgf10 (fibroblast growth factor 10): involved in, IEA
- Fgf8 (fibroblast growth factor 8): involved in, IEA
- Gata3 (GATA binding protein 3): acts upstream of or within, IMP (results in development of mesonephros) PMID:16319112
- Lhx1 (LIM homeobox protein 1): involved in, IEP PMID:7909549
- Osr1 (odd-skipped related transcription factor 1): involved in, IMP PMID:16790474
- Osr2 (odd-skipped related 2): involved in, IEP PMID:11520675
- Pax2 (paired box 2): acts upstream of or within, IMP (results in development of mesonephric tubule) PMID:8575306 | involved in, IMP PMID:12435636
- Pax8 (paired box 8): involved in, IMP PMID:12435636; IEP PMID:1723950
- Ren1 (renin 1 structural): involved in, IEP PMID:11145610
- Wnt4 (WNT family member 4): involved in, IMP PMID:14695376
- Wt1 (WT1 transcription factor): acts upstream of or within, IMP PMID:9118800

Further genes annotated to more specific terms (95):
- Adamts16 (ADAM metallopeptidase with thrombospondin type 1 motif 16)
- Agt (angiotensinogen)
- Arg2 (arginase type II)
- Bcl2 (B cell leukemia/lymphoma 2)
- Bdnf (brain derived neurotrophic factor)
- Bmp2 (bone morphogenetic protein 2)
- Bmper (BMP-binding endothelial regulator)
- Calb1 (calbindin 1)
- Cat (catalase)
- Cd44 (CD44 antigen)
- Cer1 (cerberus 1, DAN family BMP antagonist)
- Cited1 (Cbp/p300-interacting transactivator with Glu/Asp-rich carboxy-terminal domain 1)
- Crlf1 (cytokine receptor-like factor 1)
- Ctnnb1 (catenin beta 1)
- Ctnnbip1 (catenin beta interacting protein 1)
- Dchs1 (dachsous cadherin related 1)
- Dchs2 (dachsous cadherin related 2)
- Dlg1 (discs large MAGUK scaffold protein 1)
- Dspp (dentin sialophosphoprotein)
- Epcam (epithelial cell adhesion molecule)
- Eya1 (EYA transcriptional coactivator and phosphatase 1)
- Fat4 (FAT atypical cadherin 4)
- Fgf1 (fibroblast growth factor 1)
- Fgf2 (fibroblast growth factor 2)
- Fgfr1 (fibroblast growth factor receptor 1)
- Fgfr2 (fibroblast growth factor receptor 2)
- Fmn1 (formin 1)
- Foxc1 (forkhead box C1)
- Foxc2 (forkhead box C2)
- Foxd1 (forkhead box D1)
- Foxj1 (forkhead box J1)
- Gdf11 (growth differentiation factor 11)
- Gdnf (glial cell line derived neurotrophic factor)
- Gli3 (GLI-Kruppel family member GLI3)
- Gpc3 (glypican 3)
- Greb1l (growth regulation by estrogen in breast cancer-like)
- Grem1 (gremlin 1, DAN family BMP antagonist)
- Gsta3 (glutathione S-transferase, alpha 3)
- Gzf1 (GDNF-inducible zinc finger protein 1)
- Hes1 (hes family bHLH transcription factor 1)
- Hey1 (hairy/enhancer-of-split related with YRPW motif 1)
- Hnf1b (HNF1 homeobox B)
- Hoxa11 (homeobox A11)
- Hoxd11 (homeobox D11)
- Hs2st1 (heparan sulfate 2-O-sulfotransferase 1)
- Hs3st3a1 (heparan sulfate (glucosamine) 3-O-sulfotransferase 3A1)
- Hs3st3b1 (heparan sulfate (glucosamine) 3-O-sulfotransferase 3B1)
- Ilk (integrin linked kinase)
- Kif26b (kinesin family member 26B)
- Lama5 (laminin, alpha 5)
- Lzts2 (leucine zipper, putative tumor suppressor 2)
- Mir216a (microRNA 216a)
- Mir216b (microRNA 216b)
- Mir217 (microRNA 217)
- Myc (Myc proto-oncogene, bHLH transcription factor)
- Nog (noggin)
- Npnt (nephronectin)
- Pbx1 (pre B cell leukemia homeobox 1)
- Pgf (placental growth factor)
- Pkd1 (polycystin 1, transient receptor potential channel interacting)
- Pkd2 (polycystin 2, transient receptor potential cation channel)
- Pspn (persephin)
- Ptch1 (patched 1)
- Rara (retinoic acid receptor, alpha)
- Rarb (retinoic acid receptor, beta)
- Ret (ret proto-oncogene)
- Robo2 (roundabout guidance receptor 2)
- Sall1 (spalt like transcription factor 1)
- Sdc4 (syndecan 4)
- Sfrp1 (secreted frizzled-related protein 1)
- Shh (sonic hedgehog signaling molecule)
- Sim1 (single-minded family bHLH transcription factor 1)
- Six1 (sine oculis-related homeobox 1)
- Slit2 (slit guidance ligand 2)
- Smad1 (SMAD family member 1)
- Smad2 (SMAD family member 2)
- Smad3 (SMAD family member 3)
- Smad4 (SMAD family member 4)
- Smad5 (SMAD family member 5)
- Smad6 (SMAD family member 6)
- Smad7 (SMAD family member 7)
- Smad9 (SMAD family member 9)
- Sox9 (SRY (sex determining region Y)-box 9)
- Spry1 (sprouty RTK signaling antagonist 1)
- Tacstd2 (tumor-associated calcium signal transducer 2)
- Tcf21 (transcription factor 21)
- Tgfb1 (transforming growth factor, beta 1)
- Timeless (timeless circadian clock 1)
- Tmem59l (transmembrane protein 59-like)
- Tshz3 (teashirt zinc finger family member 3)
- Vcan (versican)
- Wnt1 (WNT family member 1)
- Wnt11 (WNT family member 11)
- Wnt6 (WNT family member 6)
- Wnt9b (WNT family member 9B)
